Disease: developmental and epileptic encephalopathy 112
Species: Rattus norvegicus
Database: Alliance of Genome Resources disease annotations
Description: A developmental and epileptic encephalopathy that is characterized by a wide range of seizure types, including focal and generalized seizures and that has material basis in heterozygous mutation in the KCNH5 gene on chromosome 14q23.
Identifier: DOID:0051084
Synonyms: DEE112; KCNH5-related disorder
Parent terms: is a autosomal dominant disease; is a developmental and epileptic encephalopathy
Evidence codes: IEA electronic annotation

Associated genes (1):
- Kcnh5 (potassium voltage-gated channel subfamily H member 5): implicated via orthology, IEA based on KCNH5 (Hsa)
